liver development
Rattus norvegicus, Gene Ontology annotations

The process whose specific outcome is the progression of the liver over time, from its formation to the mature structure. The liver is an exocrine gland which secretes bile and functions in metabolism of protein and carbohydrate and fat, synthesizes substances involved in the clotting of the blood, synthesizes vitamin A, detoxifies poisonous substances, stores glycogen, and breaks down worn-out erythrocytes.

Identifier: GO:0001889
Parent terms: is a gland development; part of hepaticobiliary system development
Child terms with annotated genes: intrahepatic bile duct development (3); hepatoblast differentiation (3); hepatocyte differentiation (17); determination of liver left/right asymmetry (5); liver morphogenesis (4); liver regeneration (86)
Aspect: biological process
Evidence codes: IBA biological aspect of ancestor; IDA direct assay; IEA electronic annotation; IEP expression pattern; IMP mutant phenotype; ISO sequence orthology; ISS sequence or structural similarity

Genes annotated directly (111):
- Aacs (acetoacetyl-CoA synthetase): involved in, IDA PMID:10513626
- Acat1 (acetyl-CoA acetyltransferase 1): involved in, IEP PMID:5166591
- Acat2 (acetyl-CoA acetyltransferase 2): involved in, IEP PMID:5166591
- Aco1 (aconitase 1): involved in, IEP PMID:755797
- Aco2 (aconitase 2): involved in, IEP PMID:755797
- Adrb2 (adrenoceptor beta 2): involved in, IEP PMID:8408243
- Afp (alpha-fetoprotein): involved in, IEP PMID:16822301
- Ak2 (adenylate kinase 2): involved in, IEP PMID:5123889
- Ak3 (adenylate kinase 3): involved in, IEP PMID:5123889
- Ak4 (adenylate kinase 4): involved in, IEP PMID:9813319
- Aldh1a1 (aldehyde dehydrogenase 1 family, member A1): involved in, IEP PMID:14729401; IEA
- Aldh1a2 (aldehyde dehydrogenase 1 family, member A2): involved in, IEP PMID:14729401; IEA
- Aldh1b1 (aldehyde dehydrogenase 1 family, member B1): involved in, IEA
- Aldh2 (aldehyde dehydrogenase 2 family member): involved in, IEP PMID:16291827; IEA
- Aldh9a1 (aldehyde dehydrogenase 9 family, member A1): involved in, IEP PMID:19150623
- Aldob (aldolase, fructose-bisphosphate B): involved in, IEP PMID:8641049
- Ang (angiogenin): involved in, IEP PMID:2440105
- Arg1 (arginase 1): involved in, IEP PMID:8690412
- Asl (argininosuccinate lyase): involved in, IEP PMID:10473900; IDA PMID:9535537
- Asns (asparagine synthetase (glutamine-hydrolyzing)): involved in, IEP PMID:237754
- Ass1 (argininosuccinate synthase 1): involved in, IEP PMID:10473900; IEP PMID:9395312
- Atp5f1b (ATP synthase F1 subunit beta): involved in, IEP PMID:8420961
- Atp7a (ATPase copper transporting alpha): involved in, IEP PMID:25349135
- Baat (bile acid CoA:amino acid N-acyltransferase): involved in, IEP PMID:7575455
- Bdh1 (3-hydroxybutyrate dehydrogenase 1): involved in, IEP PMID:2806552
- Cad (carbamoyl-phosphate synthetase 2, aspartate transcarbamylase, and dihydroorotase): involved in, IEP PMID:14160653
- Cadm1 (cell adhesion molecule 1): involved in, IMP PMID:17326163
- Cast (calpastatin): involved in, IEP PMID:16871587
- Ccnd1 (cyclin D1): involved in, IEP PMID:15809057
- Ccnd2 (cyclin D2): involved in, IEP PMID:15809057
- Ccne1 (cyclin E1): involved in, IEP PMID:15809057
- Cdk5rap3 (CDK5 regulatory subunit associated protein 3): involved in, ISS; ISO
- Cdkn2b (cyclin-dependent kinase inhibitor 2B): involved in, IEP PMID:11042273
- Cebpa (CCAAT/enhancer binding protein alpha): involved in, ISS
- Cebpb (CCAAT/enhancer binding protein beta): involved in, IEP PMID:1377818
- Cebpg (CCAAT/enhancer binding protein gamma): involved in, IEP PMID:1377818
- Cit (citron rho-interacting serine/threonine kinase): involved in, IEP PMID:12411428
- Cited2 (Cbp/p300 interacting transactivator with ED-rich tail 2): acts upstream of or within, ISO | involved in, ISO
- Cp (ceruloplasmin): acts upstream of or within, ISO | involved in, IEP PMID:2332446
- Cps1 (carbamoyl-phosphate synthase 1): involved in, IEP PMID:8690412
- Ctnnb1 (catenin beta 1): involved in, IEP PMID:17236583
- Cyp1a1 (cytochrome P450, family 1, subfamily a, polypeptide 1): involved in, IEP PMID:12162855
- Cyp2d3 (cytochrome P450, family 2, subfamily d, polypeptide 3): involved in, IEP PMID:9929501
- Dbp (D-box binding PAR bZIP transcription factor): involved in, IEP PMID:2331750
- Ddx39b (DExD-box helicase 39B): involved in, IEP PMID:1618789
- Dut (deoxyuridine triphosphatase): involved in, IEP PMID:11121581
- Egfr (epidermal growth factor receptor): involved in, IEP PMID:12454858
- Enpp1 (ectonucleotide pyrophosphatase/phosphodiesterase 1): involved in, IEP PMID:10231554
- Ephx1 (epoxide hydrolase 1): involved in, IEP PMID:2469391
- Erbb2 (erb-b2 receptor tyrosine kinase 2): involved in, IEP PMID:12454858
- Fpgs (folylpolyglutamate synthase): involved in, IEP PMID:1435744
- Fscn1 (fascin actin-bundling protein 1): involved in, IEP PMID:18855019
- Galt (galactose-1-phosphate uridylyltransferase): involved in, IEP PMID:8255669
- Gfer (growth factor, augmenter of liver regeneration): involved in, IBA
- Gnpnat1 (glucosamine-phosphate N-acetyltransferase 1): involved in, IEP PMID:3996734
- Gstk1 (glutathione S-transferase kappa 1): involved in, IEP PMID:30444463
- H19 (H19 imprinted maternally expressed transcript): involved in, IEP PMID:8981228
- Hgf (hepatocyte growth factor): acts upstream of or within, ISO | involved in, IEA
- Hmbs (hydroxymethylbilane synthase): involved in, IDA PMID:971328
- Hmgcl (3-hydroxy-3-methylglutaryl-CoA lyase): involved in, IEP PMID:13990
- Hmgcs1 (3-hydroxy-3-methylglutaryl-CoA synthase 1): involved in, IEP PMID:5166591
- Hmgcs2 (3-hydroxy-3-methylglutaryl-CoA synthase 2): involved in, IEP PMID:8620869
- Hnf1a (HNF1 homeobox A): acts upstream of or within, ISO | involved in, IEA
- Hnf1b (HNF1 homeobox B): acts upstream of or within, ISO | involved in, IEA
- Hnrnpd (heterogeneous nuclear ribonucleoprotein D): involved in, IEP PMID:20102719
- Hnrnpk (heterogeneous nuclear ribonucleoprotein K): involved in, IEP PMID:16488668
- Hp (haptoglobin): involved in, IDA PMID:16172914
- Hras (HRas proto-oncogene, GTPase): involved in, IEP PMID:2581126
- Igf2r (insulin-like growth factor 2 receptor): involved in, IDA PMID:12127995
- Insr (insulin receptor): involved in, IEP PMID:6364984
- Kras (KRAS proto-oncogene, GTPase): involved in, IEP PMID:1526114
- Lbp (lipopolysaccharide binding protein): involved in, IEP PMID:20978830
- Ldha (lactate dehydrogenase A): involved in, IDA PMID:6849973
- Lipc (lipase C, hepatic type): involved in, IEP PMID:11004003
- Lsr (lipolysis stimulated lipoprotein receptor): involved in, ISS; IEA; ISO
- Met (MET proto-oncogene, receptor tyrosine kinase): acts upstream of or within, ISO | involved in, IEP PMID:8506951; IBA; IEA
- Mpst (mercaptopyruvate sulfurtransferase): involved in, IDA PMID:6573924
- Nat1 (N-acetyltransferase 1): involved in, IEP PMID:18799802
- Nf1 (neurofibromin 1): acts upstream of or within, ISO | involved in, ISS
- Nr1h3 (nuclear receptor subfamily 1, group H, member 3): involved in, IEP PMID:17341476
- Nts (neurotensin): involved in, IEP PMID:8342998
- Otc (ornithine transcarbamylase): involved in, IEP PMID:8690412
- Pcsk9 (proprotein convertase subtilisin/kexin type 9): involved in, IEP PMID:12552133; IEA; ISO
- Pkm (pyruvate kinase M1/2): involved in, IDA PMID:7327170
- Proc (protein C, inactivator of coagulation factors Va and VIIIa): acts upstream of or within, ISO | involved in, IEP PMID:7660357; IEA
- Pros1 (protein S): involved in, IEP PMID:7660357
- Prox1 (prospero homeobox 1): involved in, IEP PMID:16770575; IEA; ISO
- Psmb9 (proteasome 20S subunit beta 9): involved in, IEP PMID:24707720
- Ptn (pleiotrophin): involved in, IEP PMID:12057922
- Qdpr (quinoid dihydropteridine reductase): involved in, IEP PMID:710385
- Rara (retinoic acid receptor, alpha): involved in, IEP PMID:15388488
- Rgn (regucalcin): involved in, IEP PMID:8794449; IEP PMID:9546611
- Rxra (retinoid X receptor alpha): involved in, IEP PMID:14729401
- Slc25a4 (solute carrier family 25 member 4): involved in, IEP PMID:9468308
- Slco1b2 (solute carrier organic anion transporter family member 1B2): involved in, IEP PMID:15288467
- Slco2b1 (solute carrier organic anion transporter family, member 2b1): involved in, IEP PMID:15345472
- Srd5a1 (steroid 5 alpha-reductase 1): involved in, IEP PMID:8770891
- Srsf5 (serine and arginine rich splicing factor 5): involved in, IEP PMID:9199345
- Stat5b (signal transducer and activator of transcription 5B): involved in, IDA PMID:17565389
- Thra (thyroid hormone receptor alpha): involved in, IEP PMID:17496154
- Tk1 (thymidine kinase 1): involved in, IEP PMID:995499
- Ugt1a1 (UDP glucuronosyltransferase family 1 member A1): acts upstream of or within, ISO | involved in, IEP PMID:16310220; IEP PMID:18938141; IBA
- Ugt1a2 (UDP glucuronosyltransferase 1 family, polypeptide A2): involved in, IEP PMID:18938141; IBA
- Ugt1a3 (UDP glycosyltransferase 1 family, polypeptide A3): involved in, IBA
- Ugt1a5 (UDP glucuronosyltransferase family 1 member A5): involved in, IEP PMID:18938141; IBA
- Ugt1a6a (UDP glucuronosyltransferase family 1 member A6a): involved in, IEP PMID:18938141; IBA
- Ugt1a7c (UDP glucuronosyltransferase 1 family, polypeptide A7C): involved in, IEP PMID:18938141; IBA
- Ugt1a8 (UDP glucuronosyltransferase family 1 member A8): involved in, IBA
- Upb1 (beta-ureidopropionase 1): involved in, IDA PMID:6870258
- Urod (uroporphyrinogen decarboxylase): involved in, IEP PMID:6219675
- Xbp1 (X-box binding protein 1): involved in, ISS; ISO

Genes annotated directly: acts upstream of or within, ISO (57):
- Acadm (acyl-CoA dehydrogenase medium chain)
- Ada (adenosine deaminase)
- Ahdc1 (AT hook, DNA binding motif, containing 1)
- Arf6 (ARF GTPase 6)
- Arv1 (ARV1 fatty acid homeostasis modulator)
- Atg7 (autophagy related 7)
- Ccdc92 (coiled-coil domain containing 92)
- Cd2ap (CD2-associated protein)
- Cfc1 (cryptic, EGF-CFC family member 1)
- Elk1 (ETS transcription factor ELK1)
- Errfi1 (ERBB receptor feedback inhibitor 1)
- Fabp1 (fatty acid binding protein 1)
- Foxm1 (forkhead box M1)
- Gata6 (GATA binding protein 6)
- Hes1 (hes family bHLH transcription factor 1)
- Hhex (hematopoietically expressed homeobox)
- Hlx (H2.0-like homeobox)
- Hpcal1 (hippocalcin-like 1)
- Hspa12a (heat shock protein family A (Hsp70) member 12A)
- Icmt (isoprenylcysteine carboxyl methyltransferase)
- Ift88 (intraflagellar transport 88)
- Jarid2 (jumonji and AT-rich interaction domain containing 2)
- Jun (Jun proto-oncogene, AP-1 transcription factor subunit)
- Klf1 (KLF transcription factor 1)
- Lipa (lipase A, lysosomal acid type)
- Man2a1 (mannosidase, alpha, class 2A, member 1)
- Med1 (mediator complex subunit 1)
- Mrtfb (myocardin related transcription factor B)
- Naglu (N-acetyl-alpha-glucosaminidase)
- Nodal (nodal growth differentiation factor)
- Notch1 (notch receptor 1)
- Notch2 (notch receptor 2)
- Npc1 (NPC intracellular cholesterol transporter 1)
- Onecut1 (one cut homeobox 1)
- Onecut2 (one cut homeobox 2)
- Pdx1 (pancreatic and duodenal homeobox 1)
- Pik3ca (phosphatidylinositol-4,5-bisphosphate 3-kinase, catalytic subunit alpha)
- Pkd1 (polycystin 1, transient receptor potential channel interacting)
- Ppdpf (pancreatic progenitor cell differentiation and proliferation factor)
- Prkcsh (PRKCSH beta subunit of glucosidase II)
- Ptcd2 (pentatricopeptide repeat domain 2)
- Rb1cc1 (RB1-inducible coiled-coil 1)
- Rcbtb2 (RCC1 and BTB domain containing protein 2)
- Rhbdd3 (rhomboid domain containing 3)
- Rpgrip1l (Rpgrip1-like)
- Runx1 (RUNX family transcription factor 1)
- Sco1 (synthesis of cytochrome C oxidase 1)
- Sec63 (SEC63 protein translocation regulator)
- Smad3 (SMAD family member 3)
- Smarca4 (SWI/SNF related BAF chromatin remodeling complex subunit ATPase 4)
- Sod2 (superoxide dismutase 2)
- Sp1 (Sp1 transcription factor)
- Sp3 (Sp3 transcription factor)
- Taf10 (TATA-box binding protein associated factor 10)
- Upf2 (UPF2, regulator of nonsense mediated mRNA decay)
- Vwf (von Willebrand factor)
- Zmpste24 (zinc metallopeptidase STE24)

Genes annotated directly: involved in, ISO (7):
Ahr Atf2 Atf7 Cobl Rela Tgfbr3 Wnt4

Further genes annotated to more specific terms (94):
Pou2f1, Rpl32, Cldn1, Il10, Nphp3, Bcl2, Wnt1, Cftr, Rpl10, Slc22a21, Reg1a, Hfe, Tnf, Myc, Prmt1, Itpr1, Angpt1, Slco1a6, Hamp, Ptch1, Aurka, Slc22a5, Anxa1, Dnaaf1, Ccdc40,
Tgfb1, Gli1, E2f8, Prmt5, Vtn, Nfkbia, Slco1a5, Tet2, Krt18, Serpina10, Nucleolin, Flt3, Fga, Tyms, E2f7, Flt1, Gli3, Slc7a5, Rap1a, Rpl18, Ucp2, Pnpt1, Ezh1, Ggt1, Wdr35,
Cul3, Atp2a3, Rpl13, Cpt1a, Pcna, Sulf2, Hnf4a, Hmox1, Shh, Srsf1, Cpb2, Fas, Rps15, Rps24, Slc22a4, Csnk2a2, Itga2, Gak, Gucd1, Tat, Ar, Pck1, Ca3, Cdk2, Alas2,
Zic3, Il18, Klkb1, Csnk2b, Rapgef3, Rpl19, Ptpn3, Csnk2a1, Il6, Ezh2, Prox2, Ccdc39, Ihh, Foxh1, Rps16, Sox9, Npm1, Rpl7, Hsd3b7
